LGMNP1 (legumain pseudogene 1)
Homo sapiens, LncTarD

Positively regulated targets (1):
- LGMN (legumain): Glioblastoma, ceRNA(miR-495-3p), tumorigenesis(+);cell proliferation(+);cell invasion(+); PMID 32711096
